ARRY-371797
Homo sapiens, DGIdb

Targets (5):
- AHSA1 (activator of HSP90 ATPase activity 1): TTD
- MAPK11 (mitogen-activated protein kinase 11): TdgClinicalTrial
- MAPK12 (mitogen-activated protein kinase 12): TTD, TdgClinicalTrial
- MAPK13 (mitogen-activated protein kinase 13): TdgClinicalTrial
- MAPK14 (mitogen-activated protein kinase 14): inhibitor; ChEMBL, GuideToPharmacology, TdgClinicalTrial
